Organism: Homo sapiens
Source: Harmonizome dataset TargetScan Predicted Conserved microRNA Targets
Set type: microRNA
Association: target gene-microRNA associations predicted using conserved miRNA seed sequences
Measurement: association by computational motif search

Genes (1246):
RLF, LPCAT4, KRR1, FUBP1, SAFB, ADCY8, MEIS2, HOXA5, CTF1, CITED2, MATN1, WDFY1, RALB, MED1, SMCO4, SDC4, SDK2, PCGF1, PFDN2, DBF4, C14orf39, GABPA, RPS6KA2, SENP5, FGFR4,
FBXO3, MID1, CNN3, CSMD2, DRC2, CD40LG, TENT5A, LRRTM1, GRHL2, SOX9, BBC3, GRB7, POLR2A, TMEM237, UBLCP1, RERE, BTBD8, LZTS2, HCFC1, KIF5B, RGMB, PRR14L, NFASC, ACACB, ACTN4,
SNRPD1, TAF4B, JARID2, NLGN1, ZYG11B, THAP1, CHSY1, CBX4, HOXD1, KLF5, COPS7B, CEBPB, EBF1, HSF2, CDON, IRF2BP2, UBAP2L, DNAJB5, HNRNPH1, CCDC71L, MAP2K3, MLF2, TRUB1, NEUROG2, UBE2Z,
SEMA5A, KHSRP, EP300, BCL7B, KMT2C, CSMD1, LRCH2, EDEM1, SOX21, MLLT3, WASL, MEX3D, PRKCE, PPM1A, AP1AR, STAT3, PDE4A, DLGAP2, DCC, USP19, TMBIM6, TMSB4X, CCAR2, SUPT16H, DLL1,
LRRC4B, JUP, PUM1, DNAJB6, MMP14, TET3, RBFOX2, COTL1, HYCC1, PALD1, ARMC1, SPOPL, SEPTIN7, YTHDC1, ZSWIM6, FAM107B, PPP3CA, NKAIN2, MARK2, POGZ, NRIP1, ABL1, CERS6, H3-3B, INSC,
UBE2D3, ECE1, CSPG5, PDCD4, MAP3K2, ABCC1, DPYSL2, PBX1, SMS, FSCN1, ADAMTSL1, FGFR2, GPLD1, OLFM1, TRIM13, SOX4, MIER3, ZDBF2, TMEM97, TLE1, FAM124A, CKB, CCDC92, RGMA, CASZ1,
JADE1, SH3KBP1, NUCKS1, YWHAH, SORCS1, RASGRP1, ARHGAP42, BRWD1, HOOK3, BICRA, PSMD3, IPO7, MGAT3, SLC71A2, CLASP1, CTTN, EN2, CYRIB, FBXW7, INIP, GOSR2, DICER1, ATXN7, TSGA10, ZNF503,
GOLGA3, SRSF5, ZER1, IFT20, ING5, FBXO21, CCND2, ABR, CREBBP, SATB2, ATRN, PTPN14, PSMB2, TNKS2, INTS10, DBR1, PTHLH, MIDEAS, CMTM8, CDC42SE2, ZNF292, ATP2A2, CDKN1B, FMN1, SBNO1,
ACVR1C, SOX11, PTPRT, KIT, BMPR2, PIM1, FKBP1A, MEIS1, RAPGEF6, PATL1, SIAH3, ZNF146, HNRNPU, RARA, SALL1, SWAP70, ACVR2B, ZNF654, CTNND1, SBF2, CTNNB1, JAG1, QRICH1, NUAK1, ARK2N,
NCALD, PPP1R15B, CDC6, PTPRG, TRIM67, EEF2K, ING3, PABPC5, ARMC8, ASB7, ACSL6, VGLL4, AMMECR1, RICTOR, EGR3, CAMTA1, FOXJ2, PIP4K2C, RPRD1A, LGALSL, BMP3, PRPF40A, PER2, IRS2, BCL7A,
NKAPD1, ADM, DNMT3B, ATP13A3, PPP2R5A, MIB1, CNOT7, SOCS3, BCAN, SEPTIN10, CPEB2, SLC4A7, HNRNPD, CUX1, INSR, HS3ST1, A1CF, NRG2, LHX6, ANKH, ZFAND3, PRTG, PGAP2, TAOK3, RWDD4,
LRRTM3, ID1, SLC35A2, ZMYM3, PLEKHA8, SLC36A1, PTCH2, SLC7A1, WDR44, PRKD3, HDAC3, NAV3, CGGBP1, AGPAT3, NEDD4L, TCF3, R3HDM2, BMP6, SUSD6, ATP8B2, PKP1, PDIA3, PLPPR1, FOXD3, ZNF22,
CDS2, ID4, OTUD1, CRAMP1, BMPER, DYNLL2, NUS1, CLMB, GART, DNAJC16, DNAJC13, LMNB2, FAM234B, SLC7A8, USP37, NPAS2, TOPORS, SPON1, SURF4, STK35, CDK13, SINHCAF, MTA1, MIMS1, ISCA1,
WDR36, CD44, PRR13, TBC1D8, OTUD3, UBE2J1, WNT4, ZNF33B, LIN7C, APBB2, APAF1, UHRF1, ZC3H18, ELN, DNAJC21, XPO1, SMARCD1, THAP6, RBM17, DNAJC6, TAF1A, ATG5, EIF4E, MYO5B, FBXO11,
NOTCH1, ZFHX3, ELAPOR1, KDM7A, CSNK1A1, MRPL44, NSG2, DDX5, KCTD2, NTNG1, RBM15B, TENM2, SHISA7, LCOR, CYP1B1, OSBP, ZNF507, COL6A3, TOP1, CPEB3, GJC1, SAMD4A, RAB6B, LHX8, TLNRD1,
KDM2A, SSR3, CNTNAP1, TTYH3, HMGB1, GRIK3, ORMDL3, MAFB, SIMC1, GID8, ZNF716, TCF7L2, ERBB3, NUBPL, RGS22, ZNF608, PRELID3B, HOXC11, HOXC13, BEND4, TTC28, EHMT1, NFYB, EPHA5, NFATC1,
TBC1D12, GRB10, KCNK5, JPH3, XYLT1, VASH2, HOXB3, ZNF879, CYRIA, AFF1, CEP97, MBTPS1, LMO3, LMO7, GLCE, PKP4, PPP3R1, ZNF770, MYH15, PPP2R1A, CNOT1, PBRM1, CSGALNACT2, EIF4B, CPEB4,
FOXN2, EDC4, SLC38A2, EPHA4, MAML3, UBTF, GTF2F2, ZNFX1, ATXN3, HUWE1, CROCC, COQ10B, FIGN, BAZ2B, TUBGCP3, BTBD7, ADAM17, LRP8, STIM2, FCHO2, NEGR1, HAPSTR1, TMEM132B, FZD8, DLG5,
GSK3B, BTF3L4, SP8, ZFP36L1, LARP4, CSNK1E, C9orf72, DCUN1D3, RIPOR2, SRSF6, CCNT2, PCBP2, HSF2BP, UBE2E2, CDKL3, ZNF652, NECTIN1, ISL1, CLK4, ARFGEF1, EIF4ENIF1, LRRFIP2, ETS1, HYOU1, NUDT21,
ANKRD44, TMEM35A, SMCR8, ELAVL1, PTPRK, CNOT3, ITGAX, CLMN, LSAMP, VTI1A, FRAT1, POLR1D, ANKRD42, PLXNA2, CDK16, ELK1, UBE2N, KDELR2, CPNE4, MISO1, CNNM4, CEP85L, OXSR1, DLGAP1, RBM25,
VNN2, PDGFD, SGMS1, ETV6, YWHAZ, UCK2, SNCA, HNRNPA1, CERK, SORCS3, KLHL2, TM9SF4, PFN1, ZNF397, PLS1, CILK1, CAP1, RNF2, MCU, TUB, GRIA1, ROBO1, TNRC6B, SOX2, SLC2A4RG,
PHLPP2, TOX3, FYTTD1, NTM, CPEB1, FAM193A, EXT1, RAB40B, SPTBN1, FRS3, QSER1, KMT5A, RBPMS2, FAXC, GNAZ, TTLL4, PPP4R3A, DCUN1D2, ATG14, OTULINL, ZCCHC8, SGK1, CDC42BPA, NHLH2, BCL6,
DAGLA, SIPA1L2, TXN2, SLC23A2, HELZ, KIF3A, UBQLN2, UBQLN1, CCDC6, EIF4E3, WDFY3, RPRD1B, DLG4, NCK2, SMAD4, WWC1, ERP44, C1orf198, TMF1, MAGEB2, GGACT, CSTF2T, SPPL3, CALM2, PCNX3,
EXTL2, FOXP1, ARFGEF2, ATXN1L, CACNA2D2, PSMA4, ACAN, TENM3, ETNK1, BTAF1, ELAC1, NKX3-1, TARS3, ENY2, ESR1, SH3BP1, NHSL3, HOXA3, TRABD2B, PSD, PRKACA, SLTM, ARL6IP1, STAG2, TENM4,
NRXN3, MIDN, RAD23B, GDF11, LSM12, CHST14, C15orf61, HDAC2, VAPA, NCKAP5, PARP11, MN1, SUMO2, ELOA, PPP1R14C, ZNF541, SYN2, TNRC6A, TNRC18, FOXO4, GNB1, AXIN2, PER1, MACF1, CDC40,
DDIT4L, FBRSL1, MCF2L, KDM4A, UBN1, SORBS1, NCOA3, AFF3, ZNF704, MATN2, EBF3, FAM117A, GREM2, SPIN1, MAP4K4, DYRK2, ARID5B, MYO1C, CHD6, TPM3, C12orf75, HMGCR, RCOR3, ZNF280D, TNPO1,
ARID1A, COPS2, CBX6, RABIF, DNAJC18, ARHGAP26, BIRC6, LRRTM2, SIN3A, PI4K2B, SATB1, ABI2, NUMBL, ZNF385C, GPR153, SOX1, CHTOP, THSD7B, CSK, VAT1L, RPL22, SLC2A2, MTF1, MTCH2, EREG,
YAF2, MYCN, PIAS3, GCN1, GRM3, TOP2B, U2SURP, PRKAA1, FST, CORO1C, PAX6, KBTBD6, EMSY, KLF12, ATP2B1, TAF9B, PDE4D, ZC3H12B, PCBP4, MAPK1IP1L, HIPK2, FUS, PRSS53, CYP2B6, REEP5,
TCF4, BSDC1, KDM5B, SAXO6, FGFR1, TIAM1, NF1, USP24, VCPKMT, GOLGA1, MBD2, ARPC5, CDC42BPB, TIA1, PPP1R13B, HMGB3, SLC4A4, EFHD2, KCNT2, TMPO, AXIN1, UBE2Q1, UBE2I, PNOC, GLIS3,
CACNA1B, UHMK1, CRY1, ZIC1, IL1R1, TOR1AIP1, AP1G1, YIPF5, NCOA1, CKAP2, IGFBP5, MECOM, ARHGEF2, BIN3, PLEKHH2, SLC19A3, EGLN1, HNRNPUL1, FAT4, SGCE, TPMT, KDELR1, MYT1L, MLH3, BCL11A,
FAM76A, PTPN21, AEBP2, TSN, DGKD, MTHFD2L, LBH, TNKS, GIGYF1, HIVEP2, MGAT4A, EEF1A1, MAP4, CENPBD1P, IGFBP2, IGFBP3, SECISBP2L, TRAF3, SP2, UBE2B, BHLHE40, SLC30A5, MSN, DIPK2A, NR3C2,
CD47, MPPED2, HS2ST1, EFCAB14, CLUH, NEDD1, ACO2, IPO5, SETD7, NMNAT2, VPS26B, EVL, NCOR2, CUL3, SSBP3, BAZ2A, ORC2, ARL8A, DENND1B, CCDC25, PITPNB, TARDBP, CABIN1, FAM43A, SLC12A2,
STX16, BPNT2, ANP32A, PSMD5, HIC1, FNDC3B, ZBTB44, SLC6A1, SEC62, SYT1, CRACD, INO80, KLF6, ZMIZ1, GANC, HDAC1, TOB2, DGAT2, ANGEL1, ZPLD1, NR2F2, MAP3K1, NMNAT3, NXT2, VAMP4,
DCUN1D5, MICOS10, KIAA0232, MEX3C, MCUB, TEAD1, ZNF148, IPO8, NHS, TCF12, ZFR, RASSF5, IRS1, PRRG4, SUB1, GAREM1, SBSPON, PCSK1, FRYL, RBM27, UBE2G1, AJAP1, SPAG9, SP3, MED13,
ELMO1, ZEB2, NHSL1, SLC7A14, RIMKLB, CBX3, BRD3, TM9SF3, TBCEL, PPP1R12A, SNX18, TCF7, KDM5C, NUDT11, USP28, FSIP1, RPL14, NFATC3, SOCS7, RBMS1, GPM6A, RLIM, CAB39, ATOSA, BAG5,
SVIL, TLN1, PRKCI, EFNB1, NCOA7, NTN1, SMIM14, ARL1, GRK2, NOLC1, CYSTM1, THRAP3, EIF4A1, ARID2, ICE1, ATP2B2, PAPOLG, ADD3, TRAK2, VPS52, SMARCE1, ZNF532, MYCL, ADAMTS18, PTK2,
LRCH1, ATP9A, SERTAD2, EOMES, RIMS2, GPBP1, NPAT, ZMYND19, FSTL1, MFN1, FNDC3A, PCGF3, MARCKSL1, LUC7L3, VANGL2, H1-10, ARL5A, CARF, EPN2, RDH10, PPP1R2, TXLNA, OLA1, METTL9, PHACTR2,
TRIM2, SCUBE3, AMOTL2, CLASP2, FOXJ3, TLK2, MED14, PKNOX2, GCFC2, UBXN2B, NACC2, NLGN2, SHISA9, TMCC1, MIPOL1, IFT54, PLS3, TXNDC16, ARF4, PHIP, DPY19L4, SEZ6L, KRIT1, PEDS1, DPP10,
PDE12, DMXL2, SEC63, DIAPH2, EHF, MSL2, SLC5A3, REEP3, LCORL, FGD5, PLRG1, AK4, RAB2A, ZNF518A, SIX3, COL19A1, MEX3B, ARNT, SH3D19, VGLL3, USP7, NFIA, KATNBL1, DCLK1, EPB41L4B,
NOL4L, APBA2, STAG3L4, HOXB9, SGTB, DIRAS2, MTDH, NR3C1, ZBTB14, ARHGEF33, PDE4B, TRERF1, MIA3, ZNF217, UBE2H, C11orf58, TPBG, CREBRF, ZBTB20, CALM1, TMEM242, EGR2, CNTD1, AHCTF1, RAP1A,
SNN, NCS1, LUZP1, TMTC1, NDST1, CELF1, LENG8, BCL11B, PANK1, RND3, VPS37D, HNF4G, GCA, FLRT2, MEF2C, GRHL1, ZCCHC14, SPATA2, WDR47, POLR1B, DGKE, BACH2, LZTFL1, ESRRG, UBN2,
RALBP1, ADCY5, RREB1, TESMIN, CELF2, KMT2D, HABP4, IGF1R, HNRNPF, NRARP, NUFIP2, KCTD5, CHD1, KAT6B, KIAA1217, ERBB4, SPCS3, HNMT, TASOR, QKI, RASAL2, FAM13A, ADRA2A, GABRB3, UBE2L3,
CDK12, SEC23IP, TMEM182, PMEPA1, DSEL, THSD7A, MEGF10, LMX1B, OSTM1, CCDC85C, SLC20A2, SH3BGRL2, TAOK1, SLAIN2, RFX7, SULF1, PTBP2, SMG1, GRSF1, SETD1B, IDE, SAMD12, DCP2, CLYBL, UBE2R2,
KCNN3, KIF21B, KPNA3, KLHL29, GALNT7, TMEM245, PTPRJ, KCMF1, WAPL, MARCKS, FUT9, GRIK5, MATR3, SOCS6, NFYA, ZFX, SPTSSA, RXRA, RAP2B, GPATCH8, SET, BACH1, MBNL1, MBNL3, FASTKD2,
CADM2, OSMR, CYLD, MEF2D, DNAL1, NFIB, HNRNPA3, NAA50, ZMYND11, PLXNA4, NRXN1, CNOT6, ZNF516, ENTPD7, TAFA5, TENT4A, MAF, SYT4, RER1, CCND1, ELOVL2, ANKFY1, DTWD2, RBM38, PLAGL2,
DPY19L3, OTUD7B, GATAD2A, RBFOX1, RGS16, SYNRG, FRMPD4, MTX3, KLF16, PALM2AKAP2, SP1, CNOT6L, PPARGC1A, ELAVL3, ATAD2B, ACSL4, CTDSPL2, RORA, PTBP3, VPS37B, LIN54, ZFAND5, PPARGC1B, LYRM2, CCNG2,
TLCD4, ZNF831, USP9X, ZFHX4, GNL3L, DDHD1, ACVR2A, NFAT5, MTMR3, ZBTB21, IPMK, SNX30, BRWD3, UBE2W, DIPK2B, RUNX1, HIF1AN, DDX3Y, DCAF10, CREB1, HLF, PODXL, RBM33, TSHZ2, DDX3X,
CIPC, KRAS, FOXP2, SPRY3, THRB, SLC35D4, PURB, PUM2, SLC30A4, ANGEL2, ELL2, ETV1, SNX27, C21orf91, KPNA1, NAP1L1, XIAP, CCDC141, PAN3, SMC1A, ENAH, TRPS1, WIPF2, SEPTIN11, OCLN,
SRCIN1, WNT5A, PEG3, ZBTB47, DYRK1A, CNR1, ZFTA, KCNK10, DENND5B, RTKN2, SH3TC2, AGPS, IGF2BP3, INO80D, SLC25A36, RUNX1T1, ENDOD1, PEX13, SRSF1, ITPR2, FGD6, RBBP9, MEX3A, KLHL3, XPR1,
SELENOI, LRRC55, LZTS1, GRAMD4, HNRNPUL2, ZNF710, WNK3, FAM120C, MAFG, PCDH7, ARHGAP5, PPP1CB, PCDH19, SPATS2L, PPP1R3B, ZDHHC2, TBC1D30, POLH, ZNF793, RAB22A, TENT4B

Set: hsa-miR-3613-3p
Link: http://www.targetscan.org/cgi-bin/targetscan/vert_70/targetscan.cgi?mirg=hsa-miR-3613-3p
